Organism: Macaca mulatta
Source: Gene Ontology annotations
Aspect: biological process
Evidence codes: IBA biological aspect of ancestor; IEA electronic annotation

Genes annotated directly: involved in, IEA (5):
- SEMA4D (semaphorin 4D)
- ROBO3 (roundabout guidance receptor 3)
- ROBO2 (roundabout guidance receptor 2)
- ROBO1 (roundabout guidance receptor 1)
- SHOX2 (SHOX homeobox 2)

Genes annotated directly: involved in, IBA (7):
- MAP6 (microtubule associated protein 6)
- PLXNC1 (plexin C1)
- PLXNB2 (plexin B2)
- PLXND1 (plexin D1)
- METRN (meteorin, glial cell differentiation regulator)
- CHODL (chondrolectin)
- PLXNB1 (plexin B1)

Further genes annotated to more specific terms (17):
BDNF, BMPR2, CDH2, DSCAM, GOLGA4, ISLR, ISLR2, JUP, MAP3K13, MEGF8, POU4F2, SEMA7A, TLR9, TRPV2, VEGFA, VIM, ZFYVE27

GO term: positive regulation of axonogenesis
Any process that activates or increases the frequency, rate or extent of axonogenesis.
Identifier: GO:0050772
Synonyms: up regulation of axonogenesis; up-regulation of axonogenesis; upregulation of axonogenesis
Parent terms: is a positive regulation of cell projection organization; is a positive regulation of neurogenesis; is a regulation of axonogenesis
Regulates: positively regulates axonogenesis
Child terms with annotated genes: positive regulation of axon extension (16); positive regulation of collateral sprouting (2)
